# Ap3m2

Organism: Mus musculus
Source: miEAA, NPInter mature

microRNAs (6):
- mmu-miR-16-1-3p
- mmu-miR-302c-3p
- mmu-miR-499-5p
- mmu-miR-302b-3p
- mmu-miR-1933-3p
- mmu-miR-218-1-3p
